Organism: Homo sapiens
Source: Enrichr library Achilles fitness
Set type: genes whose shRNA knockdown changes the fitness of a cancer cell line more than in other lines
Resource: http://www.broadinstitute.org/achilles

Fitness increased (84):
- ABCB11 (ATP binding cassette subfamily B member 11)
- ADI1 (acireductone dioxygenase 1)
- AGBL3 (AGBL carboxypeptidase 3)
- AHCYL1 (adenosylhomocysteinase like 1)
- AMDHD2 (amidohydrolase domain containing 2)
- ANAPC2 (anaphase promoting complex subunit 2)
- ARF5 (ARF GTPase 5)
- ARPIN-AP3S2 (ARPIN-AP3S2 readthrough)
- CAPZB (capping actin protein of muscle Z-line subunit beta)
- CELA2B (chymotrypsin like elastase 2B)
- COPS5 (COP9 signalosome subunit 5)
- CSNK2B (casein kinase 2 beta)
- CXCL1 (C-X-C motif chemokine ligand 1)
- CYP2R1 (cytochrome P450 family 2 subfamily R member 1)
- DCLRE1B (DNA cross-link repair 1B)
- DHPS (deoxyhypusine synthase)
- DNAH5 (dynein axonemal heavy chain 5)
- EEF1A1 (eukaryotic translation elongation factor 1 alpha 1)
- EID2 (EP300 interacting inhibitor of differentiation 2)
- EIF3F (eukaryotic translation initiation factor 3 subunit F)
- EIF5A (eukaryotic translation initiation factor 5A)
- ERI1 (exoribonuclease 1)
- FARS2 (phenylalanyl-tRNA synthetase 2, mitochondrial)
- FBXL20 (F-box and leucine rich repeat protein 20)
- FIP1L1 (factor interacting with PAPOLA and CPSF1)
- GFUS (GDP-L-fucose synthase)
- GNPTAB (N-acetylglucosamine-1-phosphate transferase subunits alpha and beta)
- GPS1 (G protein pathway suppressor 1)
- GRK5 (G protein-coupled receptor kinase 5)
- H1-10 (H1.10 linker histone)
- HLA-A (major histocompatibility complex, class I, A)
- HLA-B (major histocompatibility complex, class I, B)
- HLA-G (major histocompatibility complex, class I, G)
- HLA-H (major histocompatibility complex, class I, H (pseudogene))
- HLA-J (major histocompatibility complex, class I, J (pseudogene))
- HNF1B (HNF1 homeobox B)
- IL16 (interleukin 16)
- INSRR (insulin receptor related receptor)
- JMJD1C (jumonji domain containing 1C)
- KCNK10 (potassium two pore domain channel subfamily K member 10)
- KRTAP10-5 (keratin associated protein 10-5)
- LAMP1 (lysosome associated membrane protein 1)
- LRP11 (LDL receptor related protein 11)
- MAX (MYC associated transcriptional regulator X)
- MCHR1 (melanin concentrating hormone receptor 1)
- MED19 (mediator complex subunit 19)
- MLKL (mixed lineage kinase domain like pseudokinase)
- MS4A2 (membrane spanning 4-domains A2)
- MYBBP1A (MYB binding protein 1a)
- NDUFS1 (NADH:ubiquinone oxidoreductase core subunit S1)
- NHLH2 (nescient helix-loop-helix 2)
- OR8A1 (olfactory receptor family 8 subfamily A member 1)
- P2RY10 (P2Y receptor family member 10)
- PAN3 (poly(A) specific ribonuclease subunit PAN3)
- PHLPP1 (PH domain and leucine rich repeat protein phosphatase 1)
- PLS3 (plastin 3)
- PNPT1 (polyribonucleotide nucleotidyltransferase 1)
- PSKH2 (protein serine kinase H2)
- PSME1 (proteasome activator subunit 1)
- RAB17 (RAB17, member RAS oncogene family)
- RAB31 (RAB31, member RAS oncogene family)
- RAP2C (RAP2C, member of RAS oncogene family)
- RASA2 (RAS p21 protein activator 2)
- RASSF2 (Ras association domain family member 2)
- RBM25 (RNA binding motif protein 25)
- RGL4 (ral guanine nucleotide dissociation stimulator like 4)
- RHOA (ras homolog family member A)
- RLIM (ring finger protein, LIM domain interacting)
- RNF7 (ring finger protein 7)
- RPS25 (ribosomal protein S25)
- SGPP2 (sphingosine-1-phosphate phosphatase 2)
- SLC4A7 (solute carrier family 4 member 7)
- SPRED2 (sprouty related EVH1 domain containing 2)
- TFAP2E (transcription factor AP-2 epsilon)
- TPK1 (thiamin pyrophosphokinase 1)
- TUBB (tubulin beta class I)
- UHMK1 (U2AF homology motif kinase 1)
- XIAP (X-linked inhibitor of apoptosis)
- ZBTB25 (zinc finger and BTB domain containing 25)
- ZFP36L2 (ZFP36 like 2 zinc finger CCCH-type)
- ZNF124 (zinc finger protein 124)
- ZNF16 (zinc finger protein 16)
- ZNF521 (zinc finger protein 521)
- ZNF623 (zinc finger protein 623)

Fitness decreased (63):
- ACTB (actin beta)
- AGAP3 (ArfGAP with GTPase domain, ankyrin repeat and PH domain 3)
- ARNT (aryl hydrocarbon receptor nuclear translocator)
- ATP1A1 (ATPase Na+/K+ transporting subunit alpha 1)
- BST1 (bone marrow stromal cell antigen 1)
- CCNB1 (cyclin B1)
- CCR10 (C-C motif chemokine receptor 10)
- CCR8 (C-C motif chemokine receptor 8)
- CDK2 (cyclin dependent kinase 2)
- CHD2 (chromodomain helicase DNA binding protein 2)
- CIITA (class II major histocompatibility complex transactivator)
- CNGA3 (cyclic nucleotide gated channel subunit alpha 3)
- CSF1 (colony stimulating factor 1)
- DHRS13 (dehydrogenase/reductase 13)
- DRC8 (dynein regulatory complex subunit 8)
- EGFR (epidermal growth factor receptor)
- ELAVL1 (ELAV like RNA binding protein 1)
- FBN2 (fibrillin 2)
- FBXW11 (F-box and WD repeat domain containing 11)
- FUS (FUS DNA/RNA binding protein)
- HCFC2 (host cell factor C2)
- HSPD1 (heat shock protein family D (Hsp60) member 1)
- INMT (indolethylamine N-methyltransferase)
- ITGB1 (integrin subunit beta 1)
- KMT2C (lysine methyltransferase 2C)
- MCM2 (minichromosome maintenance complex component 2)
- MMP13 (matrix metallopeptidase 13)
- MPL (MPL proto-oncogene, thrombopoietin receptor)
- MRC2 (mannose receptor C-type 2)
- MYL12A (myosin light chain 12A)
- MYL12B (myosin light chain 12B)
- NUP205 (nucleoporin 205)
- PAK2 (p21 (RAC1) activated kinase 2)
- PAQR3 (progestin and adipoQ receptor family member 3)
- PARP6 (poly(ADP-ribose) polymerase family member 6)
- PDCD6IP (programmed cell death 6 interacting protein)
- PEBP4 (phosphatidylethanolamine binding protein 4)
- PGK2 (phosphoglycerate kinase 2)
- PIP4K2C (phosphatidylinositol-5-phosphate 4-kinase type 2 gamma)
- PMPCB (peptidase, mitochondrial processing subunit beta)
- POLE (DNA polymerase epsilon, catalytic subunit)
- PPFIA3 (PPFI scaffold protein A3)
- PRPF3 (pre-mRNA processing factor 3)
- PRPF38A (pre-mRNA processing factor 38A)
- PRSS30P (serine protease 30, pseudogene)
- PSMC2 (proteasome 26S subunit, ATPase 2)
- PSMD11 (proteasome 26S subunit, non-ATPase 11)
- PSMD12 (proteasome 26S subunit, non-ATPase 12)
- PTPN11 (protein tyrosine phosphatase non-receptor type 11)
- RAPGEF1 (Rap guanine nucleotide exchange factor 1)
- RHOG (ras homolog family member G)
- RPAP1 (RNA polymerase II associated protein 1)
- SEM1 (SEM1 26S proteasome subunit)
- SEMA6A (semaphorin 6A)
- SLC41A1 (solute carrier family 41 member 1)
- TNS1 (tensin 1)
- TONSL (tonsoku like, DNA repair protein)
- TPST2 (tyrosylprotein sulfotransferase 2)
- TRAF3 (TNF receptor associated factor 3)
- TSHZ2 (teashirt zinc finger homeobox 2)
- UBE2L3 (ubiquitin conjugating enzyme E2 L3)
- ZBTB22 (zinc finger and BTB domain containing 22)
- ZNF610 (zinc finger protein 610)

Gene list: MKN7-stomach
